Relations of Homo sapiens RPL36AL in MSigDB transcription factor motif sets, through Pathway Commons

RPL36AL has its expression controlled by ELK1; GTF3A; SP1; XBP1; ZEB1.